Organism: Homo sapiens
Source: MSigDB 2026.2.Hs, GO biological process

Members (67):
HLA-DRB1, HLA-DPA1, PSMB10, RAET1E, TAP1, HFE, CTSS, ULBP3, HLA-DRB3, ULBP1, ERAP2, HLA-E, TREM2, CLEC4A, CTSL, HLA-G, HLA-DRA, MARCHF8, HLA-DQA2, PYCARD, HLA-F, TAPBP, B2M, PDIA3, MARCHF1,
SAR1B, CTSV, LNPEP, LGMN, RAET1G, HLA-DMB, ULBP2, IDE, CTSF, HLA-DQB1, TAPBPL, HLA-DPB1, HLA-DOA, CALR, MPEG1, CTSE, CTSD, CLEC4M, SLC11A1, HLA-DRB5, HLA-C, HLA-DMA, MFSD6, IKBKB, HLA-DRB4,
ACE, HLA-DOB, HLA-DQB2, DNM2, IFI30, PIKFYVE, HLA-DQA1, HLA-A, TAP2, AP3B1, CD209, HLA-H, HLA-B, RAET1L, FCGR2B, ERAP1, AZGP1

Gene set: GOBP_ANTIGEN_PROCESSING_AND_PRESENTATION_OF_PEPTIDE_ANTIGEN
antigen processing and presentation of peptide antigen
Exact source: GO:0048002
